Acute disseminated encephalomyelitis
Rattus norvegicus, miEAA, MNDR precursor

microRNAs (3):
rno-let-7d, rno-let-7i, rno-let-7e
